Disease: Cornelia de Lange syndrome 7
Species: Homo sapiens
Database: Rat Genome Database disease ontology annotations
Description: A Cornelia de Lange syndrome characterized by a wide range of phenotypes, from classical Cornelia de Lange syndrome to milder presentations, with short stature and microcephaly as major features, that has material basis in heterozygous mutation in the MAU2 gene (614560) on chromosome 19p13.
Identifier: DOID:9009447
Synonyms: CDLS7
Parent terms: is a autosomal dominant disease; is a Cornelia de Lange syndrome
Evidence codes: IAGP association of genotype and phenotype

Genes annotated directly (1):
- MAU2 (MAU2 sister chromatid cohesion factor): IAGP from OMIM
